# rectal benign neoplasm

Organism: Xenopus laevis
Source: Alliance of Genome Resources disease annotations
Evidence codes: IEA electronic annotation

An intestinal benign neoplasm located in the rectum.

Associated genes (13):
- fos.L (FBJ murine osteosarcoma viral oncogene homolog L homeolog): marker via orthology, IEA based on FOS (Hsa)
- fos.S (FBJ murine osteosarcoma viral oncogene homolog S homeolog): marker via orthology, IEA based on FOS (Hsa)
- mapk8.L (mitogen-activated protein kinase 8 L homeolog): implicated via orthology, IEA based on MAPK8 (Hsa)
- mapk8.S (mitogen-activated protein kinase 8 S homeolog): implicated via orthology, IEA based on MAPK8 (Hsa)
- mthfr.L (methylenetetrahydrofolate reductase (NAD(P)H) L homeolog): implicated via orthology, IEA based on MTHFR (Hsa)
- mthfr.S (methylenetetrahydrofolate reductase (NAD(P)H) S homeolog): implicated via orthology, IEA based on MTHFR (Hsa)
- pik3ca.L (phosphatidylinositol-4,5-bisphosphate 3-kinase catalytic subunit alpha L homeolog): implicated via orthology, IEA based on PIK3CA (Hsa)
- pik3ca.S (phosphatidylinositol-4,5-bisphosphate 3-kinase catalytic subunit alpha S homeolog): implicated via orthology, IEA based on PIK3CA (Hsa)
- pik3cb.L (phosphatidylinositol-4,5-bisphosphate 3-kinase catalytic subunit beta L homeolog): marker via orthology, IEA based on PIK3CB (Hsa)
- pik3cb.S (phosphatidylinositol-4,5-bisphosphate 3-kinase catalytic subunit beta S homeolog): marker via orthology, IEA based on PIK3CB (Hsa)
- pmepa1.L (prostate transmembrane protein, androgen induced 1 L homeolog): marker via orthology, IEA based on PMEPA1 (Hsa)
- pmepa1.S (prostate transmembrane protein, androgen induced 1 S homeolog): marker via orthology, IEA based on PMEPA1 (Hsa)
- wrap53.L (WD repeat containing, antisense to TP53 L homeolog): marker via orthology, IEA based on WRAP53 (Hsa)

Identifier: DOID:1984
Synonyms: neoplasm of rectum; rectal neoplasm; rectal neoplasms; rectal tumor; rectal tumors; rectum neoplasm
Parent terms: is a intestinal benign neoplasm; is a Colorectal Neoplasms
